Transcription factor: GLI3 (GLI family zinc finger 3)
Species: Homo sapiens
Database: ChEA3 tissue library, retina
Content: genes co-expressed with the factor in samples of this tissue

Co-expressed genes (300):
ASCL1, MYB, EPHB2, ILDR2, LGR4, ZNF704, FAM184B, SORCS1, DENND11, PTPRZ1, MAGI1, NEUROG2, MOB3B, SOX4, MAB21L1, AIF1L, HECTD2, RORB, ZEB2, TFDP2, LHX9, MARCKS, STON1, ARHGEF26, TMTC2,
NCAM1, HEYL, PLPPR1, NWD2, SOX2, TTC14, PRDM13, CCDC88A, TIA1, FBXW7, NKTR, NES, PLXNC1, CREBZF, DAPK1, NR2E1, ZNF300, CCDC14, ZNF117, CSRNP3, STAG3, PLXNA2, PROKR1, CUX2, PHIP,
ZNF248, LRRTM2, ADGRL2, KALRN, ERV3-1, RBM5, PTPRD, CLVS1, UBR5, SRGAP3, MAML1, EEPD1, TRIM71, CYP4F25P, LRRN3, ARHGAP21, ZNF662, SLCO5A1, MED13L, PURG, PAX6, LRP6, ARHGEF19, CREB1, CXXC4,
ZNF84, DMTF1, SENP7, BHLHE22, SCN3A, RIPOR2, SFPQ, MEIS1, KIT, TRDMT1, CPSF6, UHRF2, TMEM218, SNCAIP, ANKRD20A2P, ZFP62, PHF20L1, HNRNPH1, MTERF2, PCGF3, PNISR, NRARP, RP11-488L18.6, DLL1, HP1BP3,
GRIN3A, THSD7A, EML4, PHTF1, MED28, TRIM13, SEMA5A, SF3B1, EPC2, ZBTB10, ZC3H12C, POU3F2, MAP3K7, OLFML2B, SREK1, MPPED2, GRIP1, NSD3, DPY19L2, ADGRL3, CNOT2, CLK1, PAN3, CCDC34, PRDM10,
BACH2, C2CD5, CHD7, DTX4, RP11-480N24.4, VASH2, CRACD, ZNF385D, NEUROD4, MSL2, PGAP1, GPM6A, GTF2IRD2B, TRIM24, PLEKHA1, ZNF300P1, EPHA5, NAA16, FOXP2, SEMA6A, STOX2, HES5, WDR19, MIR1915HG, TRIM67,
MED23, SNRPGP10, BCHE, NOTCH1, P2RY12, L1TD1, ZNF608, RP11-195B21.3, RPL12P30, TTC23L, KLF12, CELF2, PRDM1, FZD5, PCDHB12, CTD-2195M15.1, SLC25A27, ZNF454, MMP16, FAT3, ZNF3, MVB12B, IGSF9B, ZNF311, PTF1A,
LRRTM3, PTPRQ, ANAPC4, TTC21B, E2F8, CTD-2517O10.5, TNKS, ADGRA1, ZHX2, RASA4, AP002530.2, CR848007.2, AGAP4, PTPRO, ART3, MRPL9P1, GRIK2, FRYL, CRIP3, RP11-3B12.4, ANKRD10, RBPJ, P2RY1, RSPO2, PRRT4,
PCDHB15, SULT1C4, MEX3A, EMSY, PDE7A, PTPRG, RGS17, SORCS2, GTF2IP1, PTMA, KMT5B, ADGRA3, CEP41, RP11-248C1.3, ZFC3H1, RIMKLB, GLYATL1P2, RFX3, USP47, RP11-524C21.1, STAG1, SSBP2, C2orf68, ZNF292, TRMT13,
CGN, POGZ, EPC1, FABP7, SUPT20H, UBXN7, FUT9, TMTC4, PPWD1, TENM4, CLK4, SYT6, ATF7IP, TSC1, C8orf44, TFAP2B, MTERF4, DCAF16, FOXN4, NHLRC3, RNPC3, TRIM45, RP11-295P9.13, SLC10A7, RP11-142C4.4,
COL2A1, KCNMB4, HNRNPDL, BAZ2B, ZSCAN23, EZH2, SCN2A, OGA, MDGA1, PDS5B, CGGBP1, DPY19L2P1, ARGLU1, PPIEL, BTNL2, MAPK8, AMER2, LFNG, C11orf87, ADGRB3, NR2C2, FUBP1, LDB1, NSG2, RIMS3,
ZNF596, ANKRD20A1, MSANTD2, PCDHB18P, APAF1, FNBP1L, CCNL2, RBM12B, FAM76B, CNOT6, ANKRD50, ADHFE1, UBN2, CCDC39, MYBL1, MON2, NSD1, CDH12P2, ZNF354C, SPIN1, SEPSECS, ST6GAL2, RAF1, MTF2, RBM4B
